# BCG infection

Organism: Homo sapiens
Source: DisGeNET, all sources
Class: Disease or Syndrome

Score below 0.1, mostly text-mined (37):
- TNF (tumor necrosis factor)
- MYD88 (MYD88 innate immune signal transduction adaptor)
- IFNG (interferon gamma)
- IFNGR1 (interferon gamma receptor 1)
- CASP3 (caspase 3)
- IL12RB1 (interleukin 12 receptor subunit beta 1)
- TLR2 (toll like receptor 2)
- TLR4 (toll like receptor 4)
- BCL2 (BCL2 apoptosis regulator)
- CASP8 (caspase 8)
- CD1C (CD1c molecule)
- CD1D (CD1d molecule)
- CTSG (cathepsin G)
- ELANE (elastase, neutrophil expressed)
- IFNB1 (interferon beta 1)
- IL6 (interleukin 6)
- ITGAE (integrin subunit alpha E)
- CIITA (class II major histocompatibility complex transactivator)
- MTTP (microsomal triglyceride transfer protein)
- NFKB1 (nuclear factor kappa B subunit 1)
- PPARG (peroxisome proliferator activated receptor gamma)
- SPP1 (secreted phosphoprotein 1)
- TNFRSF1A (TNF receptor superfamily member 1A)
- IKBKG (inhibitor of nuclear factor kappa B kinase regulatory subunit gamma)
- SOCS1 (suppressor of cytokine signaling 1)
- FADD (Fas associated via death domain)
- KHDRBS1 (KH RNA binding domain containing, signal transduction associated 1)
- IL21R (interleukin 21 receptor)
- SMPD3 (sphingomyelin phosphodiesterase 3)
- IL21 (interleukin 21)
- NOD2 (nucleotide binding oligomerization domain containing 2)
- ATG4A (autophagy related 4A cysteine peptidase)
- MIR144 (microRNA 144)
- MIR149 (microRNA 149)
- MIR21 (microRNA 21)
- MIR381 (microRNA 381)
- MIR1224 (microRNA 1224)

UMLS: C0860040
